Organism: Homo sapiens
Source: CellMarker 2.0
Tissue: Large intestine
Condition: normal

Marker genes (2):
- ARMC9 (armadillo repeat containing 9): single-cell sequencing (PMID 29802404)
- CCBE1 (collagen and calcium binding EGF domains 1): single-cell sequencing (PMID 29802404)

Cell type: PROM1High progenitor cell, Large intestine
Papers: Tracing the temporal-spatial transcriptome landscapes of the human fetal digestive tract using single-cell RNA-sequencing. Nature cell biology 2018 (PMID 29802404)
